Organism: Homo sapiens
Source: Orphanet rare diseases and associated genes

Associated genes (2):
- UFM1 (ubiquitin fold modifier 1): disease-causing germline mutation(s), PMID:28931644
- TUBB4A (tubulin beta 4A class IVa): disease-causing germline mutation(s), PMID:23582646

Disease: Hypomyelination with atrophy of basal ganglia and cerebellum
A rare disorder characterized by slowly progressive spasticity, extrapyramidal movement disorders (dystonia, choreoathetosis and rigidity), cerebellar ataxia, moderate to severe cognitive deficit, and anarthria/dysarthria. Patients present with distinctive MRI findings of diffuse hypomyelination of the cerebral hemispheres, mild to severe cerebellar atrophy, and atrophy of the basal nuclei.
Identifier: ORPHA:139441
Parent terms: is a Leukodystrophy
